GO term: 5S rRNA primary transcript binding
Species: Drosophila melanogaster
Database: Gene Ontology annotations
Description: Binding to an unprocessed 5S ribosomal RNA transcript.
Identifier: GO:0008098
Parent terms: is a 5S rRNA binding
Aspect: molecular function
Evidence codes: IDA direct assay

Genes annotated directly (1):
- La (La autoantigen-like): enables, IDA PMID:8035818
